# synaptic membrane adhesion

Organism: Homo sapiens
Source: Harmonizome dataset GO Biological Process Annotations 2023
Set type: biological process
Association: gene-biological process associations from curated gene annotations
Measurement: association by literature curation

Genes (13):
- GPC4 (glypican 4)
- LRFN4 (leucine rich repeat and fibronectin type III domain containing 4)
- LRFN5 (leucine rich repeat and fibronectin type III domain containing 5)
- LRRC4 (leucine rich repeat containing 4)
- LRRC4B (leucine rich repeat containing 4B)
- LRRC4C (leucine rich repeat containing 4C)
- NTNG1 (netrin G1)
- PTPRD (protein tyrosine phosphatase receptor type D)
- PTPRF (protein tyrosine phosphatase receptor type F)
- PTPRS (protein tyrosine phosphatase receptor type S)
- SLITRK1 (SLIT and NTRK like family member 1)
- SLITRK2 (SLIT and NTRK like family member 2)
- SLITRK3 (SLIT and NTRK like family member 3)

Link: http://amigo.geneontology.org/amigo/term/GO_0099560
